retinol isomerase activity
Xenopus tropicalis, Gene Ontology annotations

Catalysis of the reaction: all-trans-retinol = 11-cis-retinol.

Identifier: GO:0050251
Synonyms: all-trans-retinol 11-cis-trans-isomerase activity; all-trans-retinol isomerase activity
Parent terms: is a cis-trans isomerase activity
Aspect: molecular function
Evidence codes: IBA biological aspect of ancestor; IEA electronic annotation; ISS sequence or structural similarity

Genes annotated directly (2):
- degs1 (delta(4)-desaturase, sphingolipid 1): enables, ISS; IEA
- rpe65 (retinal pigment epithelium-specific protein 65kDa): enables, IBA
